# autosomal dominant intellectual developmental disorder 35

Organism: Rattus norvegicus
Source: Rat Genome Database disease ontology annotations
Evidence codes: ISO sequence orthology

An autosomal dominant intellectual developmental disorder that has material basis in an autosomal dominant mutation of the PPP2R5D gene on chromosome 6p21.1.

Genes annotated directly (1):
- Ppp2r5d (protein phosphatase 2, regulatory subunit B', delta): ISO from OMIM; ISO from ClinVar PMID:19344873

Identifier: DOID:0070065
Synonyms: autosomal dominant mental retardation 35; autosomal dominant non-syndromic intellectual disability 35; HJS1; Houge-Janssens syndrome 1; INTELLECTUAL DISABILITY-MACROCEPHALY-HYPOTONIA-BEHAVIORAL ABNORMALITIES SYNDROME; MRD35
Parent terms: is a autosomal dominant intellectual developmental disorder; is a Houge-Janssens Syndrome
